Transcription factor: LBX2 (ladybird homeobox 2)
Species: Homo sapiens
Database: ChEA3, ARCHS4 co-expression library
Content: the 300 genes whose expression follows the factor's most closely across public RNA-seq samples

Co-expressed genes (300):
C2orf92, RPL23AP86, OR5BK1P, TAF12, ATOH7, ASGR2, F2, ASGR1, BMS1P3, AHSG, GADD45B, AMBP, MST1, EIF6, PDZK1P1, ANG, SLC38A3, SERPINF2, TEN1, ZBTB45P1, PROC, DUSP9, SPNS1, SERPIND1, HGD,
SEC16B, RNASE4, MAS1LP1, APOC4-APOC2, PDZK1, SEMA4G, FTL, NAGS, ITIH2, PTCHD3P1, MST1P2, TF, POLDIP2, GPR79P, SMLR1, GLYCTK, GLMP, ADRM1, MTND1P32, AGT, OAF, C2, CXCL3, MCRIP2, AGMAT,
PHLDA2, APOA2, GLTPD2, FGFR4, MC1R, HNF4A, ACY1, CCDC150, ABCC6, OSGIN1, TM4SF5, GJB1, HYAL1, PAH, BID, AIFM2, KMO, UPB1, SNX8, KLB, F11, YIF1A, SLC22A9, EFNA1, P2RX4,
BRMS1, HNMT, CCRL2, DNAJC22, PCBP2, A1BG, QPRT, ASL, KRT18P16, LIPC, GLUD1P6, PSMB3, GAMT, DPYS, ATP6V0B, SLC25A10, PFN1P6, ASPSCR1, TRIM41, APOM, GEMIN8P4, CSPG4P11, FTCD, MLXIPL, NR1H4,
NANS, CYCSP55, ITIH3, PPP4C, APOH, RPS6KB2, ST3GAL2, SULT1A3, ABCG8, AFMID, SLC51B, NDUFS7, ATP6V1F, SKP2, PHLDA1, PAFAH1B1, GSTO1, ETFA, HAUS8, PUS1, PPP1CA, NEU1, TMEM184A, ABCB1, APOC1,
RBP5, VTN, GALE, HEXA, ACSM5P1, F7, MYDGF, VENTXP5, CPN1, AKT1S1, ZC3HAV1, CPT2, SNX18P26, IL36G, SLC4A2, ZNF444, DRAM1, CCNI, ZBTB45P2, SAA2-SAA4, EMG1, BAX, SPR, UFD1, SLC22A1,
CCL15, NDFIP1, AGXT, C20orf204, GCKR, CLIC1, PLG, SAA4, ETFB, COL27A1, MRPL11, OR2C3, PHLDB3, TNFAIP6, OPLAH, GPC3, SLC50A1, SDSL, ST3GAL6, SERPINA11, OR4K8P, JMJD8, DMRT2, SARDH, SLC17A9,
PROZ, SPTLC1P1, HSD3B7, HPN, DEFB109B, TIMM17B, NAA60, PLOD3, EBP, ALX3, PFN1P3, RBP4, XYLB, RHOC, FUCA2, POLR1G, SERPINA5, GPR35, MPST, SLC2A6, ADH6, HDDC3, VPS11, ABCG5, NR0B2,
SERPINA4, PCK2, PDXDC1, ALB, LMAN2, UPP1, AGFG2, REEP6, TAT, DEFB131A, LRPAP1, GRHPR, TXNRD2, CYP4F12, COASY, HM13, TFR2, APOB, SPSB2, CFI, POR, HEXIM1, F12, SEPHS2, SNF8,
ATG101, RUVBL2, PRODH2, PATE2, RTN3, DDT, SSUH2, GCHFR, GGCX, EID1, SOAT2, SULT1A1, GMPPB, CXCL8, RECQL4, ACSM5, ITPA, BPIFB2, ARSL, DTYMK, PSMA7, PDXDC2P, PHB1, TSPAN4, TBL3,
PCSK6, PIPOX, SULT1A4, IRAK2, SULT1A2, APOE, GTF2IP4, MOCOS, SERPINB2, IRAK1, PRELID1, HSD17B2, CERS2, SLC25A1, SNRPB, NINJ1, GEMIN7, CYB561A3, PEX12P1, DNASE1L2, ZNF511-PRAP1, PCYT2, TST, COMMD4, C5,
SERPINA1, CCS, GLA, POLD2P1, CARD6, SULT2A1, DUXAP9, MFSD12, ACSM2B, MASP2, DCST1, TONSL, SMAP1, CPN2, POLD4, TMEM37, MRPL2, ABCC2, SLC13A5, ARFRP1, FAM91A1, CNPY2, TMEM141, FUOM, PIGH
